GO term: isoleucyl-tRNA aminoacylation
Species: Candida tropicalis MYA-3404
Database: Gene Ontology annotations
Description: The process of coupling isoleucine to isoleucyl-tRNA, catalyzed by isoleucyl-tRNA synthetase. The isoleucyl-tRNA synthetase is a class-I synthetase. The activated amino acid is transferred to the 2'-OH group of a isoleucine-accetping tRNA. The 2'-O-aminoacyl-tRNA will ultimately migrate to the 3' position via transesterification.
Identifier: GO:0006428
Parent terms: is a tRNA aminoacylation for protein translation
Aspect: biological process
Evidence codes: IEA electronic annotation

Genes annotated directly (2):
- CTRG_00760 (isoleucine--tRNA ligase): acts upstream of or within, IEA
- ILS1 (isoleucine--tRNA ligase): acts upstream of or within, IEA
